retina hemorrhage
Mus musculus, Mouse Genome Informatics, Mammalian Phenotype annotations of single-gene genotypes

bleeding into the retina

Identifier: MP:0006185
Synonyms: retina haemorrhage; retinal haemorrhage; retinal hemorrhage
Parent terms: is a abnormal retina morphology; is a eye hemorrhage

Genes whose perturbation gives this phenotype (5):
- Tspan12 (tetraspanin 12): Tspan12<tm1Wye>/Tspan12<tm1Wye> PMID:19837033
- Il18 (interleukin 18): Il18<tm1Aki>/Il18<tm1Aki> PMID:15122309
- Pdgfrb (platelet derived growth factor receptor, beta polypeptide): Pdgfrb<tm1Sor>/Pdgfrb<tm5Sor> PMID:11239463
- Fzd4 (frizzled class receptor 4): Fzd4<tm1Nat>/Fzd4<tm1Nat> PMID:15035989
- Vegfa (vascular endothelial growth factor A): Vegfa<tm1Pec>/Vegfa<tm1Pec> PMID:11827992
